# D-ribose catabolic process

Organism: Schizosaccharomyces pombe
Source: Gene Ontology annotations
Aspect: biological process
Evidence codes: IEA electronic annotation

The chemical reactions and pathways resulting in the breakdown of D-ribose (ribo-pentose).

Genes annotated directly (1):
- rbk1 (ribokinase): involved in, IEA

Identifier: GO:0019303
Synonyms: D-ribose breakdown; D-ribose catabolism; D-ribose degradation
Parent terms: is a D-ribose metabolic process; is a pentose catabolic process
